small thyroid gland
Mus musculus, Mouse Genome Informatics, Mammalian Phenotype annotations of single-gene genotypes

reduced size of the endocrine gland located in the front and to the sides of the upper part of the trachea, and which secretes thyroid hormone and calcitonin

Identifier: MP:0002951
Synonyms: decreased thyroid gland size; reduced thyroid gland size
Parent terms: is a abnormal thyroid gland morphology
Child terms with annotated genes: thyroid gland hypoplasia (6)

Genes whose perturbation gives this phenotype (16):
- Brd2 (bromodomain containing 2): Brd2<em1(IMPC)Wtsi>/Brd2<em1(IMPC)Wtsi>
- Cmip (c-Maf inducing protein): Cmip<tm1a(EUCOMM)Wtsi>/Cmip<tm1a(EUCOMM)Wtsi>
- Col4a2 (collagen, type IV, alpha 2): Col4a2<em1(IMPC)Wtsi>/Col4a2<em1(IMPC)Wtsi>
- H13 (histocompatibility 13): H13<tm1b(KOMP)Wtsi>/H13<tm1b(KOMP)Wtsi>
- Hoxa3 (homeobox A3): Hoxa3<tm1Mrc>/Hoxa3<tm1Mrc> PMID:1673020
- Morc2a (microrchidia 2A): Morc2a<em1(IMPC)Wtsi>/Morc2a<em1(IMPC)Wtsi>
- Nkx2-1 (NK2 homeobox 1): Nkx2-1<tm1Shk>/Nkx2-1<tm1Shk> PMID:15581879
- Pax3 (paired box 3): Pax3<Sp-1H>/Pax3<Sp-1H> PMID:2619088
- Pax8 (paired box 8): Pax8<tm1Pgr>/Pax8<tm1Pgr> PMID:9590297
- Polb (polymerase (DNA directed), beta): Polb<tm1a(KOMP)Wtsi>/Polb<tm1a(KOMP)Wtsi>
- Prop1 (paired like homeodomain factor 1): Prop1<df>/Prop1<df> PMID:14173795; Prop1<tm1Sac>/Prop1<tm1Sac> PMID:15459176
- Serp1 (stress-associated endoplasmic reticulum protein 1): Serp1<tm1Hori>/Serp1<tm1Hori> PMID:16705175
- Setd5 (SET domain containing 5): Setd5<tm1a(EUCOMM)Wtsi>/Setd5<+>
- Sh3pxd2a (SH3 and PX domains 2A): Sh3pxd2a<tm1b(EUCOMM)Wtsi>/Sh3pxd2a<tm1b(EUCOMM)Wtsi>
- Tpo (thyroid peroxidase): Tpo<tee>/Tpo<tee> PMID:24297261; Tpo<tee-2J>/Tpo<tee-2J> PMID:24297261
- Tshr (thyroid stimulating hormone receptor): Tshr<tm1Rmar>/Tshr<tm1Rmar> PMID:12432094; Tshr<tm1Rmar>/Tshr<tm1Rmar> PMID:21220306

Further genes annotated to more specific terms (6):
- Chrd (chordin)
- Chtop (chromatin target of PRMT1)
- Ece1 (endothelin converting enzyme 1)
- Eya1 (EYA transcriptional coactivator and phosphatase 1)
- Fbln1 (fibulin 1)
- Thra (thyroid hormone receptor alpha)
